Organism: Danio rerio
Source: Alliance of Genome Resources disease annotations
Evidence codes: IEA electronic annotation

Associated genes (1):
- polg (polymerase (DNA directed), gamma): implicated via orthology, IEA based on POLG (Hsa)

Disease: sensory ataxic neuropathy, dysarthria, and ophthalmoparesis
A mitochondrial metabolism disease characterized by mitochondrial dysfunction resulting in adult onset of sensory ataxic neuropathy, dysarthria, and progressive external ophthalmoparesis that has material basis in homozygous or compound heterozygous mutation in POLG on 15q26.1.
Identifier: DOID:0111276
Synonyms: ataxia neuropathy spectrum; ATAXIA NEUROPATHY SPECTRUM DISORDERS; autosomal recessive sensory ataxic neuropathy with mitochondrial DNA deletions; EPM5; MIRAS; mitochondrial recessive ataxia syndrome
Parent terms: is a autosomal recessive disease; is a motor peripheral neuropathy; is a ophthalmoplegia; is a mitochondrial metabolism disease; is a progressive myoclonus epilepsy; is a Dysarthria
